Organism: Homo sapiens
Source: ChEA3 tissue library, muscle
Content: genes co-expressed with the factor in samples of this tissue

Co-expressed genes (300):
ZNF254, ZNF486, ZNF708, ZNF626, ZNF93, ZNF141, ZNF737, ZNF107, ZNF675, ZNF430, ZNF85, ZNF320, ZNF714, ZNF100, ZNF826P, ZNF431, ZNF8, ZNF382, ZC3H12B, ZNF595, RP5-1063M23.3, ZNF195, ZNF813, ZNF440, LCN15,
ZNF701, SANBR, ZNF660, ZNF529, ZNF124, TYW5, RP11-526A4.1, ZNF483, ZNF850, KRABD5, CLEC2D, ZNF549, NEK5, USP49, ZNF682, ZNF429, ZNF681, AC073333.1, ZNF208, ATG10, ZBTB37, USP37, ZNF611, CENPC, EPB41L4A,
TMEM67, BAZ2B, ZNF765, ZNF253, ZNF347, AGO3, XKR5, ZNF506, ZNF726, SSBP2, SCAF11, ZFP82, TMEM170A, ZNF234, ZNF493, SMAD2, PXYLP1, ZNF90, ACOXL, SCAI, ZNF121, ZNF713, ZNF677, DDX25, SHPRH,
CFAP221, METTL8, ZNF891, PRDM5, TRAPPC2, MPHOSPH9, SEC14L6, KCNG4, UGT1A1, ZNF678, ZNF876P, STRC, ZNF557, MOGAT3, ZNF649, ZNF225, TRNT1, ZC3H14, LRRC74B, AP005901.1, ATF7IP2, CATSPERB, PHIP, ZNF28, PTBP2,
SLC28A2, ZNF570, ZNF766, ZNF426, MYCBPAP, ZNF791, ANKRD62, ZNF615, LY9, PFN1P2, ARID2, PTPN7, ZNF616, HAMP, MRPL42, BPTF, C2orf92, LRRC57, ZNF667, ACKR2, AMD1P4, GSTCD, TVP23A, MAGI2, ANKRD36B,
ZNF439, GPALPP1, NANOG, GTF2IP7, RP11-586D19.1, ZNF624, CEP295, RANBP17, NLRP12, STMND1, ZNF200, IZUMO1, ZNF674, TAS2R4, KIAA1958, MS4A10, ARHGAP28, KLRK1, MRPS17P1, NIPBL, CRX, ANKRD30B, ZFP42, ZNF492, LINC02898,
CIBAR1P2, RP11-583F2.1, MBD5, SLC4A5, ZFP30, DNAH9, CRLF3, DGKE, PPP5D1P, ZFP14, ATAD2B, CNOT2, AL136097.1, L3MBTL4, ZNF789, AP006285.1, AP006285.2, ZNF480, MED17, AC017081.1, AC017081.3, CFAP97D1, TRMT10B, ZNF260, ZNF525,
TSEN2, FAM227A, SLC4A8, ZNF26, ZNF587, PDCD6IPP2, VPS13B, ZNF665, ZNF70, PIK3C3, ZNF490, ZNF321P, ZNF283, ANKS4B, ZNF66, LCORL, VWA5B1, SYCP1, ZNF445, AP3B2, SCART1, PRAM1, LHFPL5, ZNF829, UGT2B15,
ZNF721, GDAP2, RSBN1L, HERC2P4, SDR42E1, POTEI, DISP2, ZNF264, SCLT1, SFXN2, TET2, NWD1, AL023875.1, RP11-52B19.10, MGA, NAPG, GGNBP1, LRIG2, ERCC6L2, PIGL, ZNF562, PPIP5K2, FER1L5, RP5-1000K24.2, OR7E94P,
BCL2L15, MCM9, PLEKHA5, FER, AF111168.1, CCDC144CP, HTRA4, HSD17B2, PCDHA9, SPIRE2, ZNF808, TTC6, GPR26, ZNF292, HMGB1P39, ERICH3, USP34, RP11-255H23.2, RBM28, ZNF432, HELB, TMPRSS11BNL, ZNF605, PCDHB11, ALMS1,
CATSPER2, CLEC7A, ZNF383, CCDC66, MTHFD2L, ZBTB8A, RP11-484L7.2, CCDC150, BICDL1, CNKSR3, C2orf81, ZNF527, AC156455.2, CYP27C1, MORN3, FBXO36, EIF4E, ZDHHC15, COX6B2, STXBP4, ZRANB3, ZBTB35, PUS7L, PLEKHA1, ZNF542P,
NPFFR1, ADAM3A, CYP4F8, MEIOC, TRIM73, CEP43, BMPR1A, CDKL5, SPATA31C1, USP8, KCNMB1, PIPSL, ZNF621, RRN3P1, SGK3, RP11-33B1.1, PRLHR, DLEC1, ZBTB8B, CCDC144BP, TBC1D30, MMS22L, ZNF780A, WHAMMP3, POC1B

Transcription factor: ZNF43 (zinc finger protein 43)
